Phenotype: Fish odor
Species: Homo sapiens
Database: Human Phenotype Ontology gene annotations
Description: Body odor characterized by an offensive body odor and the smell of rotting fish due to the excessive excretion of trimethylamine (TMA) in the urine, sweat, and breath of affected individuals.
Identifier: HP:0410020
Synonyms: Fishy body odor; Fishy body odour; Fishy odor; Fishy odour
Parent terms: is a Body odor

Genes with this phenotype in their diseases (2):
- DMGDH (dimethylglycine dehydrogenase): Dimethylglycine dehydrogenase deficiency (ORPHA:243343, very frequent); dimethylglycine dehydrogenase deficiency (OMIM:605850)
- FMO3 (flavin containing dimethylaniline monoxygenase 3): Severe primary trimethylaminuria (ORPHA:468726, obligate)
